diverticulitis of colon
Rattus norvegicus, Rat Genome Database disease ontology annotations

A colonic disease characterized by the formation and inflammation of diverticula within the colon wall.

Identifier: DOID:13254
Synonyms: colonic diverticular disease; colonic diverticulitis
Parent terms: is a colonic disease; is a diverticulitis; is a Colonic Diverticulosis
Evidence codes: ISO sequence orthology

Genes annotated directly (2):
- Cd163 (CD163 molecule): exacerbates, ISO PMID:21553154
- Cd68 (Cd68 molecule): severity, ISO PMID:21553154
